Set: Mouse 124 DG
Species: Mus musculus
Database: Enrichr library Allen Brain Atlas 10x scRNA 2021
Set type: marker genes of a cell type
Resource: https://portal.brain-map.org/

Up-regulated or higher (33):
4930509J09Rik, Ahcyl2, Btbd3, Btg1, Carinh, Chst9, Diaph2, Dock10, Efnb3, Fyco1, Gm28376, Gm42477, Il1rap, Itga8, Jph1, Jun, Lyst, Maml2, Med12l, P2ry14, Pakap, Pde7b, Pitpnm2, Plekhg5, Ppfia2,
Rfx3, Rogdi, Slc4a4, Slit1, St6galnac3, Trpm3, Zbtb20, Zmym1

Down-regulated or lower (235):
Chd5, Larp4b, Cacng2, Uchl1, Mindy2, Atp6v1f, Cadm3, Xbp1, Ppp2ca, Kcnq5, Iqsec1, Slc6a1, Ppp1r2, Vdac1, Rnf14, Ptpn9, Syngr1, Mdh1, Rheb, Map7d2, Scoc, Slc6a17, Chrm3, Pdha1, Arpc5l,
Arln, Ppp2r2b, Fabp3, Nudt19, Hras, Septin7, Stmn2, Tspyl1, Dusp3, Pcdh7, Pfdn2, Bend6, Cend1, Rabac1, Reep5, Tppp, Cab39, Zcchc18, Rab3a, Eps15, Rangap1, Pcnp, Hycc2, B230209E15Rik, Pitpna,
Pdxp, Aplp2, Ptprn, Gnai1, Guk1, Eif1b, Chchd10, Sult4a1, Map1lc3a, Sv2a, Ube2m, Polr2m, Arhgap26, Myh10, Tspyl4, Dynlrb1, Tmem130, Ppp2r5c, Cpe, Adar, Dpcd, Ap2b1, Pip4p1, Srcin1, Rtl8b,
Kidins220, Slc38a1, Pde4d, Scn2b, Atp6ap1, Tmem151a, Trappc9, Cntnap2, Purg, Ppm1b, D8Ertd738e, Camk4, Kcna2, Zyg11b, Hpf1, Mrpl43, Dzank1, Selenok, Thrb, Atp6v1c1, B3gat3, Raph1, Rap1gds1, Ccdc124, Syngr3,
Ywhaq, Smim13, Gabarap, Atp6v1e1, Dnaja1, Cbarp, Ppm1a, Serpini1, Reep1, Cyrib, Trim32, Efhd2, Rprml, Ap4s1, Snap47, Hnrnpa1, Prkar1b, Atp6v1b2, Nmt2, Rnf146, Epha5, Mapk8, Pik3ca, Bex3, Stmn3,
Mrpl27, Dlgap4, mt-Nd5, Ntrk2, Flywch1, Zmynd8, Ankrd12, Kdg4, Ap3s1, Lmbrd1, Ina, Tpi1, Zfp385b, Rnf220, Set, Rnf11, Efr3a, Atp6v1g1, Syt4, Ctsb, Gm4131, Gnl3l, Rab3c, Hspa4l, Atf4,
Kifap3, Nrsn1, Khdrbs3, Nat8l, Vsnl1, Rtl8a, Ttll7, Fam219a, Trappc6b, Nsg1, Pcdh15, A230006K03Rik, Tmod2, Tusc2, Morn4, A230057D06Rik, Hprt1, Scrn1, BC029722, Nf1, Lrrtm3, Sclt1, Impact, Rims2, Ramac,
Stx1b, Nap1l5, Max, Habp4, Kif5a, Tuba1b, Rab1a, Bpnt2, Ckb, Clstn3, Cdc42, Rnf41, Gnao1, Camk2n2, Gm6563, Hdgfl3, Tubb4a, Agbl4, Dennd5b, Trim37, Pgam1, Gad1, Gria4, Ralbp1, Tspan3,
Bri3, Zbtb7a, Hcn1, Nars1, Hsp90aa1, Tmsb10, Nfe2l1, Lpgat1, Gng3, Stmn1, Plekhb2, Ntm, Nlgn2, Anapc11, Kras, Nudc, Vxn, Scamp5, Crebrf, Bcas2, Atp6ap2, Ghitm, Peg3, Scg5, Mettl16,
Cplx1, Tgoln1, Tmem178b, Stau2, Nlk, Cdkl5, Ssh2, Scn1b, Gatad1, Hecw2
